lamellar cataract
Mus musculus, Mouse Genome Informatics, Mammalian Phenotype annotations of single-gene genotypes

a concentric lens opacity which is limited to layers of the cortex, affecting one lamella or zonule of an otherwise clear lens; usually congenital

Identifier: MP:0010262
Synonyms: lamellar cataracts; lamellar opacity; zonular cataracts
Parent terms: is a cataract

Genes whose perturbation gives this phenotype (1):
- Crygb (crystallin, gamma B): Crygb<Clapper>/Crygb<Clapper> PMID:15878859; Crygb<Clapper>/Crygb<+> PMID:15878859
